GO term: N-terminal peptidyl-serine trimethylation
Species: Rattus norvegicus
Database: Gene Ontology annotations
Description: The trimethylation of the N-terminal serine of proteins to form the derivative N,N,N-trimethylserine.
Identifier: GO:0035573
Parent terms: is a N-terminal protein amino acid modification
Aspect: biological process
Evidence codes: ISS sequence or structural similarity

Genes annotated directly (1):
- Ntmt1 (N-terminal Xaa-Pro-Lys N-methyltransferase 1): involved in, ISS
